Organism: Homo sapiens
Source: Enrichr library Rummagene kinases
Set type: gene sets mined from supplementary tables of open-access papers
Resource: https://rummagene.com/

Genes (83):
MT1X, INSIG1, SC5D, DPEP1, MVD, HMGCR, SLC2A3, CCL8, GBP1, FZD4, GBP3, FDPS, CA7, MT2A, TP53INP2, HPR, PLAC8, SLC2A14, IFITM2, HLCS, FMO1, KCTD8, ACACA, NMI, ANGPTL4,
LDLR, DHCR7, IFIT3, PMP22, PFKFB3, C4BPA, IFITM3, MSMO1, LRRC15, CSTA, SH3BP5, ISG15, CBR1, SCD, SLC6A4, PHF11, FASN, ISG20, FDFT1, CTSV, CAPRIN2, IRF7, MX2, TCP1, BTG2,
TREX1, CNDP1, CCL2, HMGCS1, FRMD3, SLC39A4, CXCL9, SQLE, MRC1, HP, EBP, IFIH1, PSMB8, HSD11B2, FRMPD4, CD5L, CTSL, CYP51A1, TFRC, IFIT2, ZBP1, PDK4, KRAS, SNX10, MX1,
AGTR1, PML, CD86, CCL28, GBP2, RORC, ENPP6, CCR5

Gene set: PMC2785767-1741-7007-7-79-S2.DOC-1-Day 28 IR Vs OUT 4 INSR
Study: PMC2785767
